Protein Localization to Peroxisome (GO:0072662)
Homo sapiens, Enrichr library GO Biological Process 2026

Set type: genes annotated to a Gene Ontology biological process
Resource: http://www.geneontology.org/

Genes (14):
PEX1, PEX10, PEX12, PEX14, PEX16, PEX19, PEX2, PEX26, PEX3, PEX5, PEX6, PEX7, RAB8B, TRIM37
